# microvillus assembly

Organism: Homo sapiens
Source: Gene Ontology annotations
Aspect: biological process
Evidence codes: IMP mutant phenotype; NAS non-traceable author statement

Formation of a microvillus, a thin cylindrical membrane-covered projection on the surface of a cell.

Genes annotated directly (3):
- EZR (ezrin): involved in, IMP (occurs in intestinal epithelial cell) PMID:22797597
- FXYD5 (FXYD domain containing ion transport regulator 5): involved in, NAS PMID:11756660
- NHERF1 (NHERF family PDZ scaffold protein 1): involved in, IMP PMID:20937695

Further genes annotated to more specific terms (1):
- ESPN (espin)

Identifier: GO:0030033
Parent terms: is a microvillus organization; is a plasma membrane bounded cell projection assembly
Child terms with annotated genes: microvillar actin bundle assembly (1)
